GO term: pyrimidine nucleobase metabolic process
Species: Candida albicans SC5314
Database: Gene Ontology annotations
Description: The chemical reactions and pathways involving pyrimidine nucleobases, 1,3-diazine, organic nitrogenous bases.
Identifier: GO:0006206
Synonyms: pyrimidine base metabolic process; pyrimidine base metabolism
Parent terms: is a nucleobase metabolic process; is a pyrimidine-containing compound metabolic process
Child terms with annotated genes: pyrimidine nucleobase catabolic process (1); pyrimidine nucleobase biosynthetic process (8); cytosine metabolic process (1); thymine metabolic process (1)
Aspect: biological process
Evidence codes: IBA biological aspect of ancestor

Genes annotated directly (1):
- CAALFM_C504360CA (nucleotidase): involved in, IBA

Further genes annotated to more specific terms (10):
- ALD6 (Ald6p)
- CPA1 (carbamoyl-phosphate synthase (glutamine-hydrolyzing))
- FCA1 (cytosine deaminase)
- PRS1 (ribose phosphate diphosphokinase subunit)
- URA1 (dihydroorotate dehydrogenase)
- URA2 (bifunctional carbamoylphosphate synthetase/aspartate transcarbamylase)
- URA3 (orotidine-5'-phosphate decarboxylase)
- URA4 (dihydroorotase)
- URA5 (orotate phosphoribosyltransferase)
- URA7 (CTP synthase)
